microRNA set: chr7 139957566 139986874
Species: Mus musculus
Database: miEAA, miRBase Cluster precursor

microRNAs (3):
mmu-mir-202, mmu-mir-7062, mmu-mir-7686
